Anti-Basement Membrane Glomerulonephritis
Homo sapiens, DisGeNET, all sources

UMLS: C1332309
Class: Disease or Syndrome

Score 0.1 to 0.3 (38):
AGT, AGTR1, BAX, BCL2, CD80, CD40LG, CLU, MAPK14, CSF1, CSF1R, CX3CR1, DUSP1, PTK2B, RAPGEF1, IL1B, IL1RN, IL4, IL10, IL17A, ITGA4, MIF, MMP12, MMP14, NOS2, PDCD1,
MAPK8, CCL2, CCL4, CCL5, CCL17, CCL22, XCL1, CX3CL1, CXCL12, SELP, SYK, TNF, SLIT2

Score below 0.1, mostly text-mined (1):
- FCGR2A (Fc gamma receptor IIa)
